cyp21
Homo sapiens, Harmonizome dataset GeneRIF Biological Term Annotations

Set type: biological term
Association: gene-biological term associations from literature-supported statements describing functions of genes
Measurement: association by literature curation

Genes (7):
- C4A (complement C4A (Chido/Rodgers blood group))
- C4B (complement C4B (Chido/Rodgers blood group))
- CYP21A1P (cytochrome P450 family 21 subfamily A member 1, pseudogene)
- CYP21A2 (cytochrome P450 family 21 subfamily A member 2)
- FDX1 (ferredoxin 1)
- HLA-B (major histocompatibility complex, class I, B)
- IRS1 (insulin receptor substrate 1)
